Organism: Homo sapiens
Source: miEAA, miRPathDB GO Biological process mature

microRNAs (2):
hsa-miR-615-3p, hsa-miR-301a-5p

microRNA set: cellular amino acid biosynthetic process
